Organism: Homo sapiens
Source: CellMarker 2.0
Tissue: Skin
Condition: Squamous Cell Carcinomas

Marker genes (3):
- BRD4 (bromodomain containing 4): experiment (PMID 34697072)
- EZH2 (enhancer of zeste 2 polycomb repressive complex 2 subunit): experiment (PMID 34697072)
- Np63: experiment (PMID 34697072)

Cell type: Epithelial cell, Skin, Squamous Cell Carcinomas
Cell Ontology: CL:0000066
Papers: BRD4 Regulates Transcription Factor ΔNp63α to Drive a Cancer Stem Cell Phenotype in Squamous Cell Carcinomas. Cancer research 2021 (PMID 34697072)
